Organism: Homo sapiens
Source: Enrichr library DisGeNET
Set type: genes associated with a disease
Resource: https://www.disgenet.org

Genes (23):
STX18, NF1, VWF, PTPN11, F5, RPL11, ARSD, F3, NOTCH3, TAB2, PQBP1, CHDH, MSX1, NKX2-5, F2, ACTC1, GATA6, G6PC3, MYH6, CITED2, TBX20, GATA4, TLL1

Gene list: Ostium secundum atrial septal defect
